Organism: Homo sapiens
Source: Harmonizome dataset JASPAR Predicted Human Transcription Factor Targets 2025
Set type: transcription factor
Association: target gene-transcription factor associations predicted using known transcription factor binding site motifs
Measurement: association by computational motif search

Genes (2500):
H3C7, H4C15, H2BC4, H2AC11, SLC39A13-AS1, TVP23C-CDRT4, PCDHA6, METAP2, GRK1, AKR1C1, GC, PYDC5, FMO4, SPATA17, CYP4B1, TSPAN19, LRRIQ1, UGT1A1, GALNTL6, PTPRU, FYCO1, JAML, CHURC1-FNTB, PM20D2, OR9K2,
APOBEC4, MMP26, CHORDC1, DSPP, ARTN, RNF133, KIAA0408, ICE1, TBC1D3G, PLPP6, OR13A1, TTR, FGF12, DMTF1, MUC7, EVI5, CALHM5, OR4X1, SCGB1C2, NDST4, SEC16B, LRRC28, OR5B3, PLEKHA5, KRTAP13-3,
ZP4, BRDT, OR51E2, OR51C1, GSTO1, ANKRD37, RAB33B, POLD1, KCNMB3, CCDC141, MPP7, WFDC10A, HEY2, SERPINA9, DUT-AS1, SOX4, HBS1L, TEX46, TBC1D3I, NPRL2, EFCAB8, OR5AC2, ASB14, DNPEP, NUBP2,
EDA, TM4SF4, ARMCX5-GPRASP2, OR6N2, PPP1R26, SRFBP1, MAPRE2, ANGPTL5, P2RY13, DGAT2, CEP152, DBI, CD3E, SOS1, CD300LD, RBL1, BPNT1, TRPM8, TMIGD1, MSTN, LDLRAD1, FSHB, CENPS-CORT, IL17F, LEMD3,
RNF215, RGL4, MPZ, BOLA2B, RAPGEF3, HLA-DOA, ZPR1, ISY1-RAB43, KRTAP20-1, NT5C1B-RDH14, RSL24D1, RAD18, EFEMP1, HEPACAM2, TMEM51, VCX3B, IL22RA2, DDI2, NEB, AMY1C, ZNF782, KCNG4, PNISR, OR10A2, TAF11L2,
CCNDBP1, ZSCAN16, CLCNKA, TAF11L7, CHRND, OR1A2, PKIA, B4GALT3, CEP295NL, TAS2R42, GLYATL1, FOXR2, SP8, TPD52L1, SOCS6, PDE1A, RSPH9, KRT84, ZC3HAV1, AFTPH, OR5AU1, PBXIP1, RPF1, FANCC, PROC,
COLEC12, ERICH6B, TTC23, SCN3A, CPHXL, C1QTNF4, SAMD7, ATXN3L, TMEM140, LOC100996750, TMEM45A, SLC2A7, TNPO1, FXR1, OR4E2, CTSK, ANKRD20A1, STAP1, KLHL6, KRTAP11-1, MOCS2, TRIM6-TRIM34, IFI27, DGCR6L, SMOX,
OR9A4, GK2, SLC46A3, SHQ1, OR2C1, ZNF683, SLC18A2, ATAD3B, RAD51AP2, CELA3A, SLC22A12, GARIN6, RTP2, IFT43, TBC1D19, GOSR1, TAGLN3, DR1, KRTAP1-5, VPS45, PLS1, KPNA7, GUCA1ANB-GUCA1A, PDHX, ZNRF1,
UBA7, OR51G2, TMEM109, ZCCHC10, RLIG1, GYPE, ALDOB, GCNT3, GUCY2F, SLC4A3, FILIP1, OR10T2, CELA3B, LIX1, PSMA7, JAM2, CEP85L, TMOD1, SPATA31D4, SPATA31D3, CDC14A, MACC1, RNF14, C1QTNF7, TARP,
ZC2HC1B, WDR3, OR2F1, UTP15, SERPINB12, DEFB125, GTF2H2C, NLGN4X, KRTAP9-7, CDC42SE2, C1QTNF9B, MRLN, TEX44, TACC1, PCDHB9, GAD1, LRRC43, TMED7-TICAM2, SULF1, SEC22B, MPG, RNF4, BMP4, LRIT2, KCNN4,
KCNAB1, KRTAP4-1, MIDEAS, FZD6, TELO2, TANGO6, CAGE1, RIOK1, ARL6IP5, LPP, OR4M2B, SNTB1, GIGYF2, TNFSF13B, ATG10, ENTHD1, DNAJC18, DHX34, OR2T5, SNX31, SGCG, P2RY12, RIMBP2, KRTAP5-2, ALPK2,
PRB4, FAM91A1, MRPS11, MRPL46, ING3, TLR1, TLR6, MYCT1, MED8, NDST1, CACNA1A, GK3, YY2, PYDC2, OR1L1, LVRN, PCDHA4, TSC1, RBMXL2, TAF11L11, NUGGC, ABCD3, STING1, NCAPG, PINLYP,
SLC39A10, NBPF6, YIF1B, PHYHD1, MEF2C, TEX12, FMR1NB, NRP2, NRAS, GRPR, GMNC, DEFB110, OR14C36, PDPK1, TAAR1, KCNK18, OR51E1, SPATA9, KCTD3, OOSP2, ZNF662, POMZP3, TNIP1, OR7G1, CAPN10,
STYXL2, TANK, PPP2R3B, NGLY1, CTAGE8, SLC10A5, OR7C1, CUL4A, IL12B, CCDC27, THBS1, CRB3, RBAK-RBAKDN, SCLT1, ACSS3, ABI3BP, KCNA4, CCDC200, DNAAF3, FOLR2, NEIL2, AKAP13, SEMG2, CSTL1, PVALEF,
ZNF85, YPEL5, SULF2, POLR2J3, ORMDL3, DPEP1, GARIN1A, RAB9B, LY86, OR52R1, BCL11B, LRTM1, RASSF3, TERF1, SSPN, RPS13, POC1B-GALNT4, ATF3, FGL2, H2BC5, KRTAP19-6, CTSV, BCAP29, ASB9, DMD,
CSNK2A3, DMAP1, XYLT2, PELI2, KRT26, EIF2S3, RAB43, TOX4, ROPN1B, P2RY14, ERLN, PLEK, CRYL1, SMPDL3B, USP5, IGSF5, PRR32, MLF1, ANKRD46, VAMP4, NAT8, OR2W3, AMY1B, RAB3C, BRCA2,
UBL5, CEP128, KPRP, PDXDC1, OR52A1, RNF144B, ATP5PB, GBP2, ALPK1, KRTAP16-1, PRRX1, BCHE, FABP1, KRTAP9-1, STRIT1, TSPAN8, ZNF431, LINC02762, TINAG, SPATA22, DEFB115, KRT77, XAGE1A, SPAG6, KLHL31,
SACS, MTNR1B, SYNM, LINC02893, RABEPK, ZNF614, GNG2, NAA25, ITGB1BP2, FAM47A, ASMT, CYB5R5, PRLR, RTL3, PRPSAP2, ZPBP, H3-3B, KRTAP29-1, ERCC4, TRIM59, CMC1, RPTN, RGS18, LRGUK, AARSD1,
LMTK2, IMPG2, PMFBP1, LDB3, TMC1, IGIP, CLEC4M, ACOT9, MUCL1, POLG2, NR4A3, TRIM2, LURAP1L, CASP4, ZNF260, UBC, CMTR2, SUN3, METTL21C, STAM2, FBLL1, PLCXD1, RNPEP, BCL2L2, DNAI1,
CILK1, PGAP4, PDE4C, KREMEN1, FAM149A, UNC45B, DNHD1, SACK1A, SLC14A1, PPEF1, PLAAT4, AKAP6, DNAH1, H2AP, TCEAL6, AGAP9, TMPRSS4, CYB561D2, CCR5AS, H2AC4, CPNE1, SEMA3E, BTNL8, OAZ3, PTGDR2,
TPGS1, MAGED4, TMPRSS11F, TRPS1, AKR1B10, ZNF410, AGTR2, SNTG1, FGF7, SEZ6L2, VCL, NANOS3, INTS6, TRIM54, SLC48A1, OR4D2, GPR45, PLA2G2F, NDUFA1, RNF113A, EYS, DEFB126, HEPN1, RBFOX1, TAF11L3,
PTRH2, DYDC2, CYBB, ST3GAL4, RNF13, WDR35, ARMH4, SLC7A13, KDM1A, TAF13, SLC30A10, TUBA3D, OOSP4A, SH3BGRL, HMGN5, PDSS2, TSR2, AWAT1, H1-3, CD69, PACRG, DNAJC15, FGG, NPIPB9, CMC4,
SEMA6D, ABCD2, ACSF2, RBM7, GABRP, LCE1B, FARP1, TAF1, TUBA3E, H2AC6, GABRR2, DNAJC19, KRT33B, SLC6A7, IMPG1, SMCO3, HNRNPM, RNF138, CEACAM21, ROPN1, RASSF8, CHAF1A, BBS10, CUZD1, IL26,
DDX5, NEDD4, CLPS, KRT80, SARDH, HSPB2, HTATSF1, TRIM77, TM4SF1, KCNJ5, CD1C, OR11H6, OR2T33, SIGLEC15, PTPRC, ZNF80, MACIR, AMBP, LGSN, TENT2, DPT, EVC2, TGM5, ZBTB47, IL17D,
DEFB104B, GALNT18, CHRM5, CD160, HNRNPA1, DENND6A, TAS2R38, KLHL27, FGA, LRRN3, PCYOX1, RNASE7, DNAH7, PMEL, CHGA, CCR5, RAB6D, MUC16, ZNF672, TMEM236, DCANP1, PRMT8, TFDP3, PLAC8, XCL1,
CASP12, MAP3K19, OR51B6, TRIM49D2, RBM11, SLC18B1, WWOX, AEN, PLRG1, PNKD, FLNA, MRPS30, PDLIM5, ANKRD40CL, RIOK2, GCC1, GANAB, BTN2A1, KATNBL1, F13B, D2HGDH, PRKCH, SCHIP1, HSPA14, MSANTD7,
DCK, INAVA, PCDHB7, SIRPA, PADI6, MNAT1, OPN3, MEIOB, POU1F1, ACSM4, FGGY, CCL13, MC3R, SCN8A, PCDHGB7, ZBTB6, CRYGB, MTPAP, UGT2A1, DEFB113, GIMAP6, ABCB5, VWF, NEBL, HRNR,
USP30, OR5A2, MRAP, OR2Z1, OR4K2, DIS3L2, ULBP2, CXCL10, HEATR1, GYPB, TP53RK, OPRPN, CAPZA1, RETNLB, DIAPH3, GPAT3, EBNA1BP2, ENPP4, CRYAB, OR4F3, ARID4A, ANAPC11, CSNK1A1L, JADE2, ST7L,
GPX7, CAMK2A, LRRC70, OR4F6, ANXA8L1, ANKDD1B, KCNJ1, OVGP1, DDX18, POLR1E, PREX2, AGO3, DIRAS3, SLC35A5, STIM1, MFSD11, SLPI, GALNT8, SERTM2, DCSTAMP, CEP162, TNNC1, FUT8, CDYL, CDH10,
OR4F15, GLB1L3, SH2B2, SMIM19, CEP350, NRIP2, OR5AS1, KIF7, PGAP1, CAMK2B, KRTAP21-2, AGPS, RUBCNL, ZNF138, FABP6, GLRX5, PARP15, GBP5, FSIP2, CYP1B1, UTP4, PINX1, DNAH8, FERMT2, TENM2,
UBA2, AGAP5, MYL12B, SETD9, LRRC74A, ANGEL1, RIOX2, CRY2, GPRC6A, SNRPD2, SUMF2, RPL27A, TRIM66, MECR, FABP4, PCDH18, MMRN1, MYL5, CRACDL, SAXO5, EIF5A2, DYRK3, SSR3, PDE7B, CYP2C18,
TCIM, PRKAB2, CCDC22, CCDC152, OGN, RUMY3, OOSP1, LIPN, IL2, JCAD, SMIM10L2B, PLCB1, SELENOF, DYDC1, GNRH2, MINDY4B, POLR1A, KRTAP21-3, SPDYE3, MINDY3, ZNF438, ATP2B4, SPINK6, GADL1, NHERF1,
MPZL3, PCP4L1, SMOC2, ASDURF, FHL2, BTN3A3, LYZL1, GPR6, CNKSR3, SERPINI2, PRR5L, MS4A6A, OR5L2, DMPK, LLPH, NENF, KIFC3, IL33, SEMA3C, SLC1A7, NUDC, PRSS58, OR5M1, DAPL1, PXYLP1,
HTR5A, FILIP1L, DNASE2B, SPATA31D1, USP48, MGAM, N4BP1, OR10X1, USP14, CUTC, PPAN-P2RY11, PADI1, VGLL1, BPHL, DNAH17, UQCC4, SRGAP2, ROBO1, IL36RN, SS18L2, RPL15, FABP9, KLRC1, TREM1, SCARB1,
MMADHC, RFESD, OR8H2, TMEM248, WIPF2, PCDHGA2, CARS1, KLB, NPIPB8, PYROXD1, STX19, DDI1, GRID2, SLC6A12, GORASP2, BTN3A1, LGALS9, OR2T10, TIGIT, FRA10AC1, TRAK2, MED4, PKD2L2, CYP3A7-CYP3A51P, TIMMDC1,
MSMO1, C1QTNF1, HTR3C, CNKSR2, DNAJB13, KLHL20, H2BC11, CEMIP2, PIK3C2G, HSD17B11, KRTAP13-1, FNBP1L, RPL4, FBXW10B, SEPTIN8, NPTN, MMP2, TEX51, ECI1, BPIFB1, F8, KLRF1, POP5, HIBCH, SLCO1C1,
TRIQK, PCBP2, LRRC37A3, UGT2A2, CD200R1L, GLYAT, BPIFC, RPL22L1, PATE3, ALPP, S100A2, DLAT, TMEM120B, AOC3, MYADML2, HMGB1, USP40, CDK5R1, NOLC1, RNF186, HSFX1, HJV, ZNF473, ZBTB10, OR5P2,
PDCL2, ANKRD13A, PI15, DEUP1, SOHLH1, SEMG1, STK38L, CHMP4B, KRTAP20-3, FAM89B, SYNRG, GLT1D1, SH3TC1, SRD5A3, DUSP13B, B3GALT5, KRTAP19-8, ACP3, GMCL2, OR2L3, PDE8B, GSTM5, ATE1, REG3G, SMTNL2,
ASAH2, JPT2, CASC3, GPR12, GOLGA6L7, SPRTN, GABARAP, LDHB, RIPPLY1, REP15, CTSH, CYP2C9, TAFA2, CCDC54, FGF16, POLR2M, SLC10A2, LGMN, GREM1, SLC9B2, ACMSD, GPN1, SERTAD4, FERMT1, DOC2A,
COL4A2, SLF2, TCF12, FBXL12, EIF3D, LRRC74B, KRTAP9-6, CYP1A2, FAM229B, DDX17, CYP4A22, MYMK, SPHK1, ITGBL1, AGTRAP, TIMM10, KRT39, PRELID2, CDK13, CPED1, ANK2, CDK8, PMS1, ORMDL1, TAF11L9,
TAF11L10, TRPM1, LSMEM1, BMPR1A, WDR5, UBLCP1, CRIPTO3, EPX, PRPF18, PICK1, MVP, CAMK4, GPR52, CFAP47, KRTAP1-4, GTF2H1, PCDHB3, NDNF, MEFV, GOLPH3L, KCNJ9, PPP1R9A, DRD2, ZNF830, RHOH,
TYRP1, BANP, ISG20, NEK3, CHUK, SPIC, SMR3A, EXTL1, DCBLD1, CYB561D1, LRRC49, ERMN, ERCC8, NDUFAF2, KHDC4, CLIC1, DOK1, PES1, BCL2L15, PMEPA1, OR52E6, NUDT19, PRPF38B, TEK, ZNF475,
ENAM, OR5B12, SPATA31G1, KLHL41, NAA30, DEFA6, CDC20B, RBM24, NXPE3, SERP1, SELENOT, GRIK5, LMBR1L, SLC5A11, MAEA, SLC6A4, HTR2B, PHF8, CYLC1, HDGFL1, GCC2, OR7A5, SMARCA2, PCK1, WSCD2,
PNRC2, PITX2, MYH4, MLXIPL, NBEA, SLC13A1, PPP1R10, TBXAS1, LILRA6, OR3A3, CHURC1, SOX15, CMTR1, SETD7, ZNF778, CYP4A11, HNRNPA1L2, LZTFL1, SMC5, ZSCAN25, RNASE1, OR8J3, IGLL1, SLCO1B3, ALPG,
LIFR, AURKAIP1, HEATR4, MYL10, DLEC1, OTOP2, USH1G, H2AZ2, DNASE1L3, GALT, NRXN3, FLACC1, TAOK2, FRS2, MYLK4, TBCCD1, HBQ1, GRIA2, HLA-DQB2, BPI, CLYBL, SDF4, CD109, ADRA1A, MSRB3,
HFE, LAPTM4A, TRRAP, NDE1, MARF1, SLC16A1, ADPGK, H2BC1, KIF5A, CRIPT, AKAP11, CMBL, OR5M8, EVA1A, GGPS1, SENP8, AQP2, PTPRZ1, EFCAB7, PARVB, RRP1B, SIGLEC8, GEN1, KLHL36, PLPPR2,
TRIM44, SPAG17, RAMACL, PTPRB, DEPDC1B, SLITRK5, LYZL2, JADE1, PPP1CB, PRSS37, CTSC, WDR41, BTN2A2, SELENOP, PKD2L1, PEX19, TAF11L12, RGPD2, ANKRD55, GBP7, SRMS, FRMD4B, BHMT, LIN9, AP2M1,
RETREG1, PRSS54, GINS3, LRRC14B, IGSF23, ANXA5, RBM48, GCNT7, TTC9, GGA2, ADAM7, GABRR3, XCL2, OR2L8, NTMT1, TLK1, TBKBP1, PRR22, FN1, ALG1L2, TMED4, STOML3, PTPRF, CCDC169, CCDC169-SOHLH2,
KRTAP4-12, APOL3, BRD10, APELA, SNAI2, ACSM6, ZAR1L, SPINK8, PEF1, MYL1, HPGDS, UCP2, PRPF39, RPL41, EXD1, GLRB, CLTA, MAP4K4, TAF11L6, TAF11L4, CLCN4, HAS3, SLC25A46, TEKT2, ATP5MC1,
KRTAP12-3, SLC25A18, GCAT, TPST2, PCDHB1, ESYT3, RABGAP1L, CFAP107, ITFG2, KLK1, PCSK1, ZNF107, THEM5, TBC1D12, TMEM181, PROP1, ZBED3, EEF1AKMT4-ECE2, VCX, NPY2R, SF3B4, NFAT5, MRPL33, FTSJ3, BDNF,
NPIPB6, ASB11, STK11, FZR1, APLN, CD38, CD300E, PNPLA7, ZNF654, QPCT, DDX23, CLDN18, FIBIN, CEP41, SLC27A3, ZNF268, CPT2, RPL10L, POU2AF1, CCDC192, TAS2R19, SEC14L4, MIS18A, DUOX2, DUOXA2,
PLA2G5, GRIA4, TRPV6, DUSP21, KRABD5, POLR2D, MTFR1, SLC7A11, SYNDIG1, AKAP12, BTBD10, BASP1, NAIP, LYZL6, SDCBP2, OR8H1, LAYN, SYNGR3, SLC9A5, STARD6, ACCSL, TPD52, ZNF491, RDM1, ATP6V0E2,
SULT6B1, SEC24C, AGA-DT, CLRN3, TSNAX-DT, CXCR6, OR13D1, ABHD6, PEX12, FOXD4L4, PRR23A, SESN3, ANKRD66, DEK, KRTAP4-9, DUT, SLC25A26, ACACB, EVI2B, ZMIZ1, STEAP2, CNOT6, ITPKB, LGALS3, PPEF2,
ADH7, GSX2, SLC25A3, PDIK1L, MTRF1, HTR2A, BFAR, PARN, SMPD1, ZNF621, THEM4, CCDC86, SPACDR, SMIM47, GTPBP8, RAB18, ZFHX3, CCDC112, PRKACB, AZIN2, DSCAM, KCNV2, DEFB124, NTS, KRTAP23-1,
GMNN, ZP2, HAPLN1, SLC38A1, RAB28, GTF3C4, RCC2, OR7G3, P2RY6, TAS2R40, TBC1D3K, TBC1D3E, SLC25A41, RNF148, TECRL, AKNA, CNIH1, TPRN, FBXO7, OVOL1, CD48, PCNX1, CAPN6, SLC9C2, EPCIP,
DDX11, NUBPL, DNM3, POM121C, TPTE, CTSS, KRTAP15-1, HID1, TRIM39-RPP21, BMX, NDUFA12, GEMIN4, SHISA3, FAM161A, PALS2, TCAP, CUL1, TRNT1, FSIP1, FAR2, FUT6, OVCH2, SMIM31, AXL, PGPEP1,
PLCD4, CNOT8, AHNAK, TOGARAM2, RNF17, DCLK2, OR8I2, OR4S2, ATP6V0B, SRD5A1, NSUN2, FBXO40, ARFGEF3, RXFP2, COX7B2, FRMD7, CYP2C19, NXPH4, AIG1, P4HA2, AP1AR, SPATA4, ZRSR2, GSTT2, STAM,
ATP6V1B1, ACSBG1, CCKAR, ZNF589, FAM135B, ZNF319, H2BC18, DCN, KLF9, RFPL4B, MMP19, FLT3LG, EDEM3, SLC26A4, HS6ST3, SPOCK2, SLC25A28, VKORC1, PRPH2, FCRL1, CTAGE15, AMY1A, EIF2D, XPC, LSM3,
TASL, HOATZ, HIC2, ALLC, OR5L1, TMEM235, DCDC2B, DUS2, GIMD1, ATP4A, ZSCAN23, STK31, DDTL, UFD1, TLR3, PGAM4, ARMCX2, NUDT7, VIT, ZNF397, NKAPL, AMPD1, AKR1C3, ARL14EPL, ARSH,
COQ8A, PLA1A, NTMT2, VMA21, PLIN2, MBOAT1, PRAMEF9, OR5K1, CYP2C8, SLC16A5, MIS18BP1, MAPK6, ASIC2, UTP14A, KRTAP21-1, KLHL15, SYTL1, NAGK, SLC8A3, IDI2, IL11RA, SEC13, METTL23, BIRC2, TSR3,
GNPTG, BAZ1A, PRR23D2, ZKSCAN2, OR11L1, GNAO1, SPINT4, SMTN, NEU4, POLK, MTERF2, TMEM154, LRRC31, RAP1B, ACAD9, PRAMEF7, SEC14L3, VNN1, ASTE1, SNX8, IRF7, POLR2F, RGS8, NABP1, P2RY10,
CYBRD1, PTOV1, PLK1, OPCML, IL13RA1, DHODH, ALPK3, NXPE1, MREG, FEN1, CALCB, ITPR3, SLC39A8, DEFA4, NRIP3, AKR1C4, TBPL2, ZNF559-ZNF177, ERVK3-1, ELSPBP1, INSC, UROD, IARS2, XIRP2, VTA1,
SLC11A1, MTMR9, ITCH, NT5E, GZMB, TCEAL9, BTK, TRIT1, EGF, RAB14, HSD17B1, TYW1, MYOM1, SCYGR3, MRGPRX4, MORC1, HLA-F, DDX59-AS1, MYO18A, PYHIN1, MUSTN1, DENND4A, PLAC8L1, ZIC1, SPESP1-NOX5,
GET1, CNTN6, NADK, WDR20, HSP90AA1, EPB42, HOXA3, OR9H1, CP, MGAT4A, CDNF, CCDC83, SCN10A, PANK3, TP63, ZMAT3, HECTD3, VWA2, UNC5CL, CTXN3, WDR64, DCD, NAE1, CBX7, PTPRQ,
SYMPK, KDF1, CLEC12B, FBXO39, PRR15L, SP7, USP51, RBPJ, TMEM37, UBASH3B, EDN3, IFT70A, SLC30A3, TCEAL2, SKAP2, MPV17L2, DMRTC1B, GDI2, OCM, SLC16A9, AGPAT4, CLDN8, KRTAP25-1, MYCBP2, KCNH5,
IQCB1, LEO1, TMPRSS11A, ATP12A, MMP8, CLIC3, DCDC2C, STAMBPL1, STEAP3, MFF, BATF2, CRTAC1, TRMT11, PARP11, TLR9, IAPP, CHST7, CYP1A1, EIF3G, OXT, NEK1, CKAP2L, ARHGAP9, MS4A18, TMEM9,
TTC13, CCL18, RTP1, POPDC2, BPIFA1, ARL11, REXO2, TMEM144, TMEM209, LCE7A, GJA9, CT45A8, MEIG1, IRAK3, GXYLT2, LRFN3, TFAP2B, HOMER2, STK16, GLB1L, IRAG2, VWA5B1, FAM177A1, SH3BGRL2, MIER3,
ADGRB3, CLVS1, PPARA, KRTAP10-11, MSL2, HEATR9, MPIG6B, MYBL1, GRXCR1, MLLT10, FASTKD5, MDFIC2, TRMT9B, VDAC2, UBE3D, DNAAF19, MINDY4, MAP2K6, RRP8, ILK, ABI3, GNGT2, UHRF1, ARRDC5, SLC39A7,
MED23, ENPP3, CASP10, DAAM2, RHOBTB3, GPR37, KBTBD2, OR8B4, SLC12A6, ZNF74, LECT2, NCOA3, TAS2R30, PGR, AKAP7, RBM4, TBC1D3, TBC1D3B, KRTAP3-1, CHMP7, ZNF197, RORA, MAPK8, GLMN, STXBP1,
NIBAN2, POLR2K, ALDH6A1, FAM90A19, TERF2, PSG4, HCAR3, HCAR2, HERC3, METTL3, ACBD6, PRXL2C, HSPA5, TIMM50, PRPF4, CDC26, DLGAP3, PSPC1, KIT, ZNF502, KIF27, RBP4, NPIPB13, SLAMF7, NCR1,
ASZ1, MTERF1, RNF225, ELP3, NEU2, RPRD2, CCDC90B, KRT27, KRTAP13-2, ARMH2, GPR31, OR8B2, FABP12, CSAG2, DKK4, DEFA1B, DEFA3, DEFA1, DUSP28, MLH3, LY6G6F, KLRK1, FREM2, IGFN1, PRPS1L1,
TMEM234, LIPF, TRMT10C, POU2F3, TLR7, MTM1, CNDP2, TSPY10, SGPP2, DCDC2, BNIP3L, C4BPA, DLC1, RHOD, ZNF446, SLC25A43, KBTBD12, HSD3B2, DEFB112, OR2Y1, PHLDB1, LDHA, NLRP5, HMGN2, DNTT,
CYLC2, GHR, ZNF165, POGK, OR2B8, KRTAP20-4, TAF1A, NSUN3, UGT2B7, APIP, OR5AK2, ZNF511, OR2A42, FCGR2C, TBX22, ZBTB18, SLC2A11, RDH13, OR6T1, CCDC62, DNAJC5G, CYP2S1, GARIN2, RAPGEF4, RNF128,
TRAT1, FNDC7, PMAIP1, JPT1, NDUFAF3, CPE, PECAM1, CISD3, REEP3, ATP5ME, MADD, SLC7A3, KIAA1586, ANXA10, POU4F1, PMVK, ZNG1A, OR13F1, PCDHB11, IDH3B, KRTAP1-3, MORN3, SC5D, CRYBA4, ADM,
ZC3H6, AVEN, MYO6, ADGRL2, CALD1, IL5RA, CD209, PXDNL, SCPEP1, COL10A1, OR4C12, BFSP2, HLA-E, MPRIP, UGGT1, OCM2, BLK, CNBD1, TTC21B, ADO, CLEC6A, ZNF425, ZNF398, FADD, TRIM43,
ALOX12B, GPATCH4, DOK3, THY1, NRGN, FAM151A, ACTR2, TEX101, SNX9, MYD88, MTMR1, WNT2B, PDGFRB, SDHD, TIMM8B, LRRC18, OR5P3, SFI1, LRRC4C, TSPAN6, OR9A2, OR13C4, IL7R, OR5D13, CNGA2,
BTNL3, GAPT, TMEM94, MAP7D3, TGM4, OR4N2, SZT2, EXOC1L, HEMK2, PRSS21, MIOS, IL6, POU5F1B, TDO2, MS4A12, SLC35G4, NOBOX, VPS72, GRM3, EPHX2, DEFB132, TLL1, MGST1, CRYM, FRYL,
DPH2, IFNB1, NOTCH2, KRTAP3-2, ETV1, UCHL1, AGL, ZFYVE26, WLS, HS2ST1, FASTKD2, GPRC5D, DNAJC24, DCDC1, SERBP1, FXYD3, CD53, PARD3, NODAL, ZNF221, NBPF4, TFG, ADAM29, ODAM, LCN1,
KLHL40, RHOU, FDXR, AIMP1, GBP1, KDM6B, CHPT1, MTRES1, DKK3, ABCA10, OR10H1, SLC30A2, OR6C4, PPIG, SLC35F4, CLHC1, LYZ, COX7B, HIP1R, CPM, RNF20, TNFSF8, DIRAS2, ZNF225, PIN4,
GPBP1, NMUR2, SESN1, CEP57L1, CYP27A1, KRTAP27-1, OR5AP2, SEMA4C, CES4A, MATCAP2, PLEKHS1, CTSB, TERB2, OR8G5, BCAR1, GTF2E1, PPP1R9B, SYT12, GZMH, RHOF, IFNA21, PRAMEF6, ERC2, TMTC1, SLC22A15,
MTARC2, DFFA, PEX14, TENT4B, TNFRSF18, WFDC11, MT1G, SCP2D1, TIFA, PANX1, PRB3, EIF4B, DNAJC6, FKBP5, VPS52, RPS18, FMC1-LUC7L2, TAC4, ZNF235, OGFR, SSC5D, SPMIP7, MRPL50, RB1CC1, BRME1,
PNLIP, PTPN22, KLHL4, INPP1, GRXCR2, HIPK1, UQCRB, RASSF9, SLC22A25, OR4M1, FYB1, ANXA13, TNK1, PTPN21, ZNF766, GCM1, DUSP5, DYNC2I2, FRMPD2, CFHR5, FAM187B, LMLN, DRC9, PPP1R3B, CD27,
IWS1, STX7, TYRO3, VTCN1, TAAR8, OR10AC1, TUBA3C, NKTR, RNASE9, NOC3L, ANGPTL1, CIRBP, OR5J2, MS4A13, SETD4, ARFIP1, SCGB1A1, BAG4, TAS2R1, TLCD5, TXNDC12, SMCO1, PMM1, SMIM17, IL4,
SAC3D1, EXOC6B, MCM9, ITPRID2, ATP6V1C2, PCDHA10, VWC2L, ABHD16B, HELQ, MRPS18C, TOMM7, CPXM2, OR10P1, PLEKHG7, RC3H1, NR3C1, RGPD1, ACACA, TADA2A, TRIML1, LRIF1, MACROH2A2, KCTD14, CACNA1C, DKK2,
S100A7A, PSAPL1, ALOXE3, BRIX1, PTPMT1, CELF1, NDUFS3, MTERF3, KEL, DOK7, HSPA2, ZNF571, UBN2, TMEM244, FAM187A, GGCT, FAR1, ADD3, LUM, GNAI2, GTPBP1, ACAP1, MRPS22, PDE6G, ASB4,
EPSTI1, CLEC4C, LPIN3, RNASE12, RNF180, TEX47, PHF20L1, CASP8, TBP, IL19, SERPINB1, MORF4L1, OR56A5, SATL1, CNTNAP5, RAPGEF6, NSG1, TNFSF13, KRTAP2-2, CCNG1, PCDHB16, UNC80, MAD2L1, ARHGEF6, HSD17B4,
VN1R2, IQCK, DIPK2B, NME1-NME2, CHRNB3, ZNF878, IPO9, SRGAP2C, DHRS2, ALG5, BUB3, ZNF572, SLC2A2, RABL2A, RAB5C, PLAU, GNB5, BZW1, LRTM3, HLA-DMB, SEC23A, CDH19, NAA35, SLC28A3, DGCR8,
VDR, OR5V1, ARL6IP6, INHBA, PRRG4, ATP6V0D1, ANKS4B, TBL1XR1, TBC1D3L, UGT1A4, SLC25A34, GABRQ, ATG5, DYNLRB2, BTBD17, RNF214, SLC24A4, NRSN1, DHRS7B, SGK1, PCDHB8, PLAAT2, GABPA, CDC42EP1, LCA5,
LCE1C, CLDN10, SHD, TXNDC9, STIM2, LAMP5, ERCC3, CEP63, VIPR1, MT1HL1, IFNA5, GPHRA, SMIM9, STAG2, TSEN15, SLN, SLU7, PTTG1, ABCB4, THNSL1, PI3, ABCB11, REST, VPS35L, TMEM139,
SLC15A2, ACTN2, SAXO4, ABCA5, GANC, PCCB, SYVN1, GPR87, SLX1A, SLX1B, RNFT1-DT, EQTN, DHRS7C, CST8, WDR72, PFKFB2, HIVEP1, NLRP2B, SLC38A11, EXO1, NEO1, PRL, TRIM26, CLPSL2, MUC15,
PMM2, PRKG2, DDX27, PPP2R2B, GABRG2, OR4C46, PMP22, NFE2L3, SLC60A2, MAGEB18, EFNB3, LY6E, MRAS, MSS51, TAS2R3, GPNMB, AGXT, WRNIP1, TAPBP, KCNK2, DNALI1, TXLNA, MIURF, TMEM106B, TLK2,
GSTA5, ID1, IQGAP3, SLC7A8, MOCOS, RAB23, RNF103-CHMP3, GSDMB, MDFI, SPINK14, UBE2D4, URGCP, ASB17, CAPN7, QPCTL, MINDY1, PRUNE1, TGIF1, XPOT, ATP10B, LIMK2, GAGE12B, KANTR, LIMA1, WNT5A,
SYNGAP1, HLA-DQA2, TCAF1, ABCB8, HIGD1C, PRNP, PDE11A, SHLD2, ASB6, ZNF765, GPR142, SPATA31E1, SLC25A31, PCDHGA7, DNAJB14, SULT1C4, DSG3, GPX2, ADARB1, KIAA1549L, AMY2B, LCMT1, CDCA7L, SLAIN2, PNLIPRP1,
BMP10, G6PC2, PRR7, APBA2, MRPS23, USH2A, ODAPH, FMO1, DOC2B, CDAN1, DNAJC10, AIFM2, RNPC3, C1QB, CMTM8, FCGR2B, OR2A7, GLRA3, CFAP95, PKD1L3, TOR1AIP1, FAM117B, MYL12A, FGFBP2, SASS6,
TRMT13, ADAM30, CNOT9, FSTL5, ANKRD1, TRMU, CPB2, MUC2, CETN2, NSDHL, ABCA6, PLEKHB2, HTR1F, H2BN1, MMS22L, PARVG, KHDRBS1, NLRP4, OTOGL, LENG8, PLXNA3, FKBP14, OCIAD1, KCNAB2, SLC16A10,
TAAR6, GLS2, IL18RAP, OR52K2, CHRNA6, KYNU, MITF, CLXN, SLC25A22, SPEM3, FDCSP, KRT7, SELPLG, ABHD2, MYADM, JADE3, TCN1, SPCS1, SRI, MICU3, SOAT1, IL18, SLC17A3, DDX20, VCAM1,
CCDC178, MAP4K2, AMTN, TMEM202, PCDHB5, ARHGEF12, OR5T2, CAV2, PCDHGB6, OR1K1, SLTM, BDKRB1, ZW10, MAGEB3, CEP85, NDRG1, SSMEM1, FGF1, CKM, CHD1L, AEBP2, CAMKK1, INSIG1, FAM3C, AHSG,
SNRPN, PLP1, RNASE11, LBP, PODXL2, SRP9, CNGB3, ITGAD, OGFRL1, ALS2, FAM135A, PRDM4, FAM120AOS, MIA3, MOCS1, MTNR1A, DUSP16, TEX50, ZNF761, TCAIM, MGAT4C, AIF1, RDH12, LCE3C, GNRH1,
EIF2AK2, CCNYL1, TRPC7, TAAR5, SOX17, STPG3, GOLGA8T, GOLGA8H, TOM1, PPP3CA, GPD1L, UBAP1L, WDFY1, PRAMEF26, OR13C5, ANKRD61, ATG13, P2RX4, COMMD2, SLC40A1, CCNP, MUS81, ASXL1, TDRD9, HARBI1,
SNRPB2, RASGRP3, BLID, PSMD9, MDM2, DMGDH, URM1, ZBED1, DHRSX, RFX7, INHBC, RSPO1, TSPAN16, GATB, MIS12, SLC4A1, CALCOCO1, PROM2, TMEM100, GJB2, FREM1, GINS2, ABCC1, ZNF623, SLC49A4

Gene list: MYF6
myogenic factor 6 (herculin). The protein encoded by this gene is a probable basic helix-loop-helix (bHLH) DNA binding protein involved in muscle differentiation. The encoded protein likely acts as a heterodimer with another bHLH protein. Defects in this gene are a cause of autosomal dominant centronuclear myopathy (ADCNM). [provided by RefSeq, May 2010] (NCBI Entrez Gene Database, 4618)
Link: https://ncbi.nlm.nih.gov/gene/4618
